Organism: Homo sapiens
Source: CellMarker 2.0
Tissue: Skin
Condition: Head And Neck Squamous Cell Carcinoma

Marker genes (3):
- CD4 (CD4 molecule): experiment (PMID 35418195)
- CD27 (CD27 molecule): experiment (PMID 35418195)
- CD3: experiment (PMID 35418195)

Cell type: Memory CD4+ T cell, Skin, Head And Neck Squamous Cell Carcinoma
Cell Ontology: CL:0000897
Papers: PD-L1 and ICOSL discriminate human Secretory and Helper dendritic cells in cancer, allergy and autoimmunity. Nature communications 2022 (PMID 35418195)
